# nuclear matrix

Organism: Bos taurus
Source: Gene Ontology annotations
Aspect: cellular component
Evidence codes: IBA biological aspect of ancestor; IEA electronic annotation; ISS sequence or structural similarity

A dynamic, proteinaceous framework within the nucleus of eukaryotic cells, composed of proteins and RNA, that provides structural support for chromatin organization, gene regulation, and nuclear processes.

Genes annotated directly (4):
- PHB2 (prohibitin 2): located in, ISS
- AKAP8 (A-kinase anchoring protein 8): is active in, IBA | located in, IEA
- RUVBL2 (RuvB like AAA ATPase 2): located in, IEA; ISS
- SMC3 (structural maintenance of chromosomes 3): located in, ISS (existence overlaps interphase)

Genes annotated directly: located in, IEA (47):
TEP1 NUFIP1 ATXN1 ALOX5 ZNF703 ATN1 CEBPB GFI1B BASP1 ZNF350 STAG2 ZNF326 PML THOC1 LOC132342720 LMNA OGG1 SRPK1 PRPF40A AKAP8L KIN PSMA6 CFL2 HLCS MORC2
MATR3 DNMT3A FIGN STAG1 SNRNP27 KAT8 HNRNPM HAT1 PIAS4 TENM1 PAXIP1 TGFB1I1 LMNB1 CLIC4 CXXC1 LOC515823 SPTBN4 PRKCD SFPQ BLM A0AAA9SVB1 ARFGEF1

Genes annotated directly: located in, ISS; IEA (8):
PSPC1 CFL1 SNW1 VIM KRT8 MAEA ERCC8 RAD21

Identifier: GO:0016363
Synonyms: nucleoskeleton
Parent terms: is a cellular anatomical structure; part of nuclear lumen
